Organism: Mus musculus
Source: miEAA, GO Annotations indirect mature

microRNAs (14):
mmu-miR-204-5p, mmu-miR-34b-5p, mmu-miR-703, mmu-miR-3092-3p, mmu-miR-24-3p, mmu-miR-30e-5p, mmu-miR-3065-5p, mmu-miR-26a-5p, mmu-miR-425-5p, mmu-miR-3102-5p, mmu-miR-342-3p, mmu-miR-340-5p, mmu-miR-377-3p, mmu-miR-15a-5p

microRNA set: positive regulation of Schwann cell migration (GO:1900149)
